# Oligodendrocytes

Organism: Mus musculus
Source: PanglaoDB
Organ: Brain
Germ layer: Ectoderm

Canonical markers (87):
- Mcam (melanoma cell adhesion molecule)
- Opalin (oligodendrocytic myelin paranodal and inner loop protein)
- Enpp2 (ectonucleotide pyrophosphatase/phosphodiesterase 2)
- Ephb1 (Eph receptor B1)
- Ptgds (prostaglandin D2 synthase (brain))
- Bcas1 (brain enriched myelin associated protein 1)
- Pnpla2 (patatin-like phospholipase domain containing 2)
- Olig2 (oligodendrocyte transcription factor 2)
- Slc25a29 (solute carrier family 25 (mitochondrial carrier, palmitoylcarnitine transporter), member 29)
- Tmem63a (transmembrane protein 63a)
- Itpr2 (inositol 1,4,5-triphosphate receptor 2)
- Sema4d (sema domain, immunoglobulin domain (Ig), transmembrane domain (TM) and short cytoplasmic domain, (semaphorin) 4D)
- Tmem278 (transmembrane protein 278)
- Pex5l (peroxisomal biogenesis factor 5-like)
- Gpr37 (G protein-coupled receptor 37)
- Sgk2 (serum/glucocorticoid regulated kinase 2)
- Anln (anillin, actin binding protein)
- Gjc2 (gap junction protein, gamma 2)
- Tyro3 (TYRO3 protein tyrosine kinase 3)
- Fasn (fatty acid synthase)
- Npc1 (NPC intracellular cholesterol transporter 1)
- St18 (suppression of tumorigenicity 18)
- Ninj2 (ninjurin 2)
- Galc (galactosylceramidase)
- Tspan15 (tetraspanin 15)
- Hapln2 (hyaluronan and proteoglycan link protein 2)
- Olig1 (oligodendrocyte transcription factor 1)
- Sec14l5 (SEC14-like lipid binding 5)
- Itgb4 (integrin beta 4)
- Slc25a19 (solute carrier family 25 (mitochondrial thiamine pyrophosphate carrier), member 19)
- Arsg (arylsulfatase G)
- Pde8a (phosphodiesterase 8A)
- Dusp15 (dual specificity phosphatase-like 15)
- Gjc3 (gap junction protein, gamma 3)
- Gpr62 (G protein-coupled receptor 62)
- Vldlr (very low density lipoprotein receptor)
- Myo1d (myosin ID)
- Sox10 (SRY (sex determining region Y)-box 10)
- Tmem163 (transmembrane protein 163)
- Enpp6 (ectonucleotide pyrophosphatase/phosphodiesterase 6)
- Dpy19l1 (dpy-19 like C-mannosyltransferase 1)
- Hdac11 (histone deacetylase 11)
- Prkcz (protein kinase C, zeta)
- Klhl2 (kelch-like 2, Mayven)
- Ddc (dopa decarboxylase)
- Cldn11 (claudin 11)
- Plp1 (proteolipid protein (myelin) 1)
- Gamt (guanidinoacetate methyltransferase)
- Plekhh1 (pleckstrin homology, MyTH4 and FERM domain containing H1)
- Gjb1 (gap junction protein, beta 1)
- Hepacam (hepatocyte cell adhesion molecule)
- Arrdc2 (arrestin domain containing 2)
- Cldn14 (claudin 14)
- Olig3 (oligodendrocyte transcription factor 3)
- Dbndd2 (dysbindin domain containing 2)
- Omg (oligodendrocyte myelin glycoprotein)
- Cntf (ciliary neurotrophic factor)
- Ermn (ermin, ERM-like protein)
- Creb5 (cAMP responsive element binding protein 5)
- Tmem125 (transmembrane protein 125)
- Eml1 (echinoderm microtubule associated protein like 1)
- Bace1 (beta-site APP cleaving enzyme 1)
- Klk6 (kallikrein related-peptidase 6)
- Fgfr2 (fibroblast growth factor receptor 2)
- Sp7 (Sp7 transcription factor 7)
- Aspa (aspartoacylase)
- Sox8 (SRY (sex determining region Y)-box 8)
- Fa2h (fatty acid 2-hydroxylase)
- Mag (myelin-associated glycoprotein)
- Pou3f1 (POU domain, class 3, transcription factor 1)
- Slc25a38 (solute carrier family 25, member 38)
- Elovl7 (ELOVL fatty acid elongase 7)
- S1pr5 (sphingosine-1-phosphate receptor 5)
- Zdhhc9 (zinc finger, DHHC domain containing 9)
- Il33 (interleukin 33)
- Myrf (myelin regulatory factor)
- Nfe2l3 (nuclear factor, erythroid derived 2, like 3)
- Mbp (myelin basic protein)
- Mog (myelin oligodendrocyte glycoprotein)
- Efnb3 (ephrin B3)
- Kif6 (kinesin family member 6)
- Sgk3 (serum/glucocorticoid regulated kinase 3)
- Nipal4 (NIPA-like domain containing 4)
- Adamts4 (ADAM metallopeptidase with thrombospondin type 1 motif 4)
- Nkx6-2 (NK6 homeobox 2)
- Pllp (plasma membrane proteolipid)
- Kif13b (kinesin family member 13B)
